Relations of Homo sapiens RAB7A in curated interaction databases, through Pathway Commons (part 1 of 2)

RAB7A interacts with AAAS (BioGRID) [PMID 34432599]; ABCC4 (BioGRID) [PMID 34432599]; ABCD1 (IntAct/BioGRID) [PMID 26496610]; ABCD3 (IntAct/BioGRID) [PMID 26496610, 34432599]; ABCG2 (IntAct/BioGRID) [PMID 26496610]; ACAT1 (BioGRID) [PMID 31536960]; ACBD3 (BioGRID) [PMID 34432599]; ACBD5 (BioGRID) [PMID 34432599]; ACOT9 (BioGRID) [PMID 31536960]; ACSL4 (BioGRID) [PMID 34432599]; ACSL5 (BioGRID) [PMID 29360040]; ACTB (BioGRID) [PMID 31536960]; ACTR10 (BioGRID) [PMID 34432599]; ADAM17 (BioGRID) [PMID 34432599]; ADAM22 (BioGRID) [PMID 34432599]; ADCK2 (IntAct/BioGRID) [PMID 32707033]; ADGRL2 (BioGRID) [PMID 34432599]; ADIPOR2 (BioGRID) [PMID 35993436]; AGPS (BioGRID) [PMID 31536960]; AGR2 (BioGRID) [PMID 30575818]; AGTR1 (BioGRID) [PMID 20943774]; AK3 (BioGRID) [PMID 31536960]; AKAP1 (BioGRID) [PMID 34079125, 34432599]; AKAP11 (BioGRID) [PMID 34432599]; AKAP12 (BioGRID) [PMID 34432599].
RAB7A interacts with ALDH3A2 (BioGRID) [PMID 34432599]; ANGEL1 (BioGRID) [PMID 34432599]; ANKFY1 (BioGRID) [PMID 35831314]; ANKLE2 (BioGRID) [PMID 34432599]; ANKRD27 (BioGRID) [PMID 34432599]; ANKRD46 (BioGRID) [PMID 34432599]; ANKRD50 (BioGRID) [PMID 34432599]; ANKS6 (BioGRID) [PMID 34432599]; ANLN (BioGRID) [PMID 31586073]; ANO6 (BioGRID) [PMID 34432599]; ANXA2 (BioGRID) [PMID 26344197]; AP2M1 (IntAct/BioGRID) [PMID 26496610]; APBB1 (BioGRID) [PMID 34432599]; APBB2 (BioGRID) [PMID 34432599]; APOA1 (IntAct) [PMID 33845483]; APOE (BioGRID) [PMID 31536960]; APPL2 (BioGRID) [PMID 34432599]; APRT (BioGRID) [PMID 26344197]; ARF6 (BioGRID) [PMID 34079125]; ARFGEF1 (BioGRID) [PMID 34432599]; ARFGEF2 (BioGRID) [PMID 34432599]; ARFGEF3 (BioGRID) [PMID 34432599]; ARFIP1 (BioGRID) [PMID 34432599]; ARFIP2 (BioGRID) [PMID 34432599]; ARL6IP5 (BioGRID) [PMID 29360040, 34432599].
RAB7A interacts with ARL8B (BioGRID) [PMID 26344197, 28325809, 29360040, 35271311]; ARMCX3 (BioGRID) [PMID 34432599]; ATF1 (BioGRID) [PMID 25192599]; ATF2 (IntAct/BioGRID) [PMID 22304920]; ATF6 (BioGRID) [PMID 34432599]; ATF6B (BioGRID) [PMID 34432599]; ATG2A (BioGRID) [PMID 34432599]; ATG2B (BioGRID) [PMID 34432599]; ATG5 (IntAct) [PMID 17353931]; ATG9A (IntAct) [PMID 21169990]; ATL1 (IntAct/BioGRID) [PMID 32814053, 34432599]; ATP13A2 (BioGRID) [PMID 22768177]; ATP2A1 (BioGRID) [PMID 34079125]; ATP2A2 (IntAct/BioGRID) [PMID 26496610]; ATP2B1 (IntAct/BioGRID) [PMID 26496610]; ATP4A (BioGRID) [PMID 34432599]; ATP5F1A (BioGRID) [PMID 31536960]; ATP5F1B (BioGRID) [PMID 31536960]; ATP5MG (BioGRID) [PMID 31536960]; ATP5MK (BioGRID) [PMID 31536960]; ATP5PO (BioGRID) [PMID 26344197, 31536960]; ATP6AP1 (IntAct/BioGRID) [PMID 26496610, 34432599]; ATP6AP2 (IntAct/BioGRID) [PMID 26496610, 34432599]; ATP6V0A1 (IntAct/BioGRID) [PMID 26496610]; ATP6V0D1 (IntAct/BioGRID) [PMID 26496610, 35271311].
RAB7A interacts with ATP6V1A (BioGRID) [PMID 29360040, 35271311]; ATP6V1B2 (IntAct/BioGRID) [PMID 26496610, 35271311]; ATP6V1F (BioGRID) [PMID 34432599]; ATP6V1G1 (IntAct/BioGRID) [PMID 26496610, 34432599, 35271311]; ATP6V1H (BioGRID) [PMID 35271311]; ATP7A (BioGRID) [PMID 34432599]; ATP7B (BioGRID) [PMID 34432599]; ATP9A (BioGRID) [PMID 34432599]; AUP1 (BioGRID) [PMID 34432599]; B3GAT1 (BioGRID) [PMID 34079125]; B9D1 (BioGRID) [PMID 34432599]; BAG3 (BioGRID) [PMID 23824909]; BAG6 (BioGRID) [PMID 34432599, 35271311]; BAP1 (BioGRID) [PMID 35446349]; BCAP31 (BioGRID) [PMID 31588230, 34079125, 34432599]; BCAT2 (BioGRID) [PMID 34432599]; BCL2L13 (BioGRID) [PMID 34432599]; BET1 (BioGRID) [PMID 34432599]; BET1L (BioGRID) [PMID 34432599]; BICD1 (BioGRID) [PMID 34432599]; BIRC3 (BioGRID) [PMID 30948266]; BLOC1S1 (BioGRID) [PMID 34432599]; BLOC1S2 (BioGRID) [PMID 34432599]; BLTP3A (BioGRID) [PMID 34432599]; BMI1 (IntAct/BioGRID) [PMID 34316702].
RAB7A interacts with BNIP1 (BioGRID) [PMID 34432599]; BORCS5 (BioGRID) [PMID 34432599]; BORCS6 (BioGRID) [PMID 34432599]; BSG (BioGRID) [PMID 28117675, 34709727]; C19orf25 (BioGRID) [PMID 34432599]; C6orf120 (IntAct/BioGRID) [PMID 26496610]; C9orf72 (BioGRID) [PMID 34432599]; CALCOCO2 (BioGRID) [PMID 33545068]; CALM1 (BioGRID) [PMID 34432599]; CALM2 (BioGRID) [PMID 34432599]; CALM3 (BioGRID) [PMID 34432599]; CAMLG (BioGRID) [PMID 34432599]; CAPNS1 (BioGRID) [PMID 34432599]; CAPZB (BioGRID) [PMID 35271311]; CAV1 (IntAct/BioGRID) [PMID 26496610, 34079125, 34432599]; CAVIN1 (IntAct/DIP/BioGRID) [PMID 18776048, 26496610]; CAVIN3 (IntAct/BioGRID) [PMID 26496610]; CBX3 (BioGRID) [PMID 34079125]; CCDC115 (IntAct/BioGRID) [PMID 26496610]; CCDC47 (BioGRID) [PMID 34432599]; CCNF (BioGRID) [PMID 36114006]; CCZ1 (IntAct/BioGRID) [PMID 29360040, 33144569, 34432599]; CCZ1B (BioGRID) [PMID 29360040, 33144569, 34432599]; CD177 (IntAct) [PMID 21193407]; CD274 (BioGRID) [PMID 32941674].
RAB7A interacts with CDC34 (BioGRID) [PMID 29564676]; CDC42 (BioGRID) [PMID 31536960, 31871319]; CDC42BPA (BioGRID) [PMID 34432599]; CDCA3 (BioGRID) [PMID 34432599]; CDK5RAP3 (BioGRID) [PMID 34432599]; CDKAL1 (BioGRID) [PMID 34432599]; CEMIP2 (BioGRID) [PMID 34432599]; CFL1 (IntAct/BioGRID) [PMID 26496610]; CFTR (IntAct) [PMID 21455491, 36012204]; CGAS (BioGRID) [PMID 30471916]; CHCHD3 (IntAct/BioGRID) [PMID 26496610]; CHCHD6 (IntAct/BioGRID) [PMID 26496610]; CHD3 (BioGRID) [PMID 28977666]; CHD4 (BioGRID) [PMID 28977666]; CHM (BioGRID/HPRD) [PMID 9563513, 11141079, 12576024, 34432599, 35271311]; CHML (BioGRID) [PMID 34432599, 35271311]; CHMP1A (IntAct/BioGRID) [PMID 26496610]; CHMP2A (IntAct/BioGRID) [PMID 26496610]; CHMP2B (IntAct/BioGRID) [PMID 26496610]; CHMP4B (IntAct/BioGRID) [PMID 26496610, 31586073]; CHMP5 (BioGRID) [PMID 27764233]; CHP1 (BioGRID) [PMID 34432599]; CIP2A (BioGRID) [PMID 35271311]; CISD1 (BioGRID) [PMID 34432599]; CISD2 (BioGRID) [PMID 34432599].
RAB7A interacts with CKAP4 (IntAct/BioGRID) [PMID 26496610, 34079125, 34432599]; CLCC1 (BioGRID) [PMID 34432599]; CLCN5 (BioGRID) [PMID 35271311]; CLCN7 (BioGRID) [PMID 34432599]; CLDN4 (BioGRID) [PMID 36237976]; CLEC16A (BioGRID) [PMID 36538041]; CLEC4E (BioGRID) [PMID 34709727]; CNTRL (IntAct/BioGRID) [PMID 26638075]; COA4 (BioGRID) [PMID 31536960]; COG2 (BioGRID) [PMID 34432599]; COG3 (BioGRID) [PMID 34432599]; COG4 (BioGRID) [PMID 34432599]; COG6 (BioGRID) [PMID 34432599]; COPS3 (IntAct) [PMID 32814053]; COPS5 (BioGRID) [PMID 31950832]; COQ8A (IntAct/BioGRID) [PMID 32707033]; CORO1C (BioGRID) [PMID 22939629]; COX15 (IntAct/BioGRID) [PMID 29128334]; COX17 (BioGRID) [PMID 31536960]; COX7A2 (BioGRID) [PMID 31536960]; COX7A2L (BioGRID) [PMID 31536960]; CPD (BioGRID) [PMID 34432599]; CPM (IntAct/BioGRID) [PMID 26496610]; CPNE8 (BioGRID) [PMID 34432599]; CPT1A (IntAct/BioGRID) [PMID 26496610].
RAB7A interacts with CTBP1 (IntAct) [PMID 31041561]; CTDSP2 (BioGRID) [PMID 34432599]; CTNND1 (BioGRID) [PMID 34432599]; CTSD (BioGRID) [PMID 31536960]; CUL7 (BioGRID) [PMID 24711643]; CXADR (BioGRID) [PMID 34432599]; CYB5R1 (BioGRID) [PMID 31536960]; CYB5R3 (BioGRID) [PMID 31536960]; CYBRD1 (IntAct/BioGRID) [PMID 26496610]; CYP51A1 (BioGRID) [PMID 34432599]; DCTN1 (BioGRID) [PMID 35831314]; DCTN4 (BioGRID) [PMID 34432599]; DDOST (BioGRID) [PMID 35271311]; DDRGK1 (BioGRID) [PMID 34432599]; DDX54 (BioGRID) [PMID 34432599]; DEF8 (BioGRID) [PMID 27777970, 34432599]; DENND4A (BioGRID) [PMID 34432599]; DENND4C (BioGRID) [PMID 34432599]; DERL1 (BioGRID) [PMID 34079125]; DGKE (BioGRID) [PMID 34432599]; DHFR2 (BioGRID) [PMID 34079125]; DHRS7 (BioGRID) [PMID 34432599]; DHRS7B (BioGRID) [PMID 26344197]; DHX57 (BioGRID) [PMID 34432599]; DIAPH2 (BioGRID) [PMID 34432599].
RAB7A interacts with DIRAS3 (BioGRID) [PMID 34079125]; DLST (IntAct/BioGRID) [PMID 29128334]; DMXL1 (BioGRID) [PMID 34432599]; DMXL2 (BioGRID) [PMID 34432599]; DNAJC1 (BioGRID) [PMID 34432599]; DNAJC13 (BioGRID) [PMID 34432599]; DNAJC16 (BioGRID) [PMID 34432599]; DNAJC25 (BioGRID) [PMID 33957083]; DNAJC5 (BioGRID) [PMID 33957083]; DNM2 (IntAct) [PMID 20711168]; DOCK6 (BioGRID) [PMID 34432599]; DOP1B (BioGRID) [PMID 34432599]; DSG2 (BioGRID) [PMID 34432599]; DST (BioGRID) [PMID 34432599]; ECE1 (BioGRID) [PMID 34432599]; EDEM1 (BioGRID) [PMID 32423001]; EED (BioGRID) [PMID 24457600]; EEF1A1 (BioGRID) [PMID 22939629]; EFNB1 (BioGRID) [PMID 34432599]; EGFR (IntAct/DIP) [PMID 18776048]; EIF1B (IntAct/BioGRID) [PMID 17353931]; EIF2AK3 (BioGRID) [PMID 34432599]; EIF3C (BioGRID) [PMID 34432599]; EIF4G2 (BioGRID) [PMID 22939629]; ELAVL1 (BioGRID) [PMID 19322201].
RAB7A interacts with ELOVL5 (BioGRID) [PMID 34079125]; EMC1 (BioGRID) [PMID 27342126, 34432599]; EMC2 (BioGRID) [PMID 34432599]; EMC3 (BioGRID) [PMID 34432599]; EMC4 (BioGRID) [PMID 27342126, 34432599]; EMC7 (BioGRID) [PMID 34432599]; EMC8 (BioGRID) [PMID 34432599]; EMD (BioGRID) [PMID 34079125, 34432599]; EPHA2 (BioGRID) [PMID 34432599]; EPHA8 (IntAct/BioGRID) [PMID 35384245]; ERGIC1 (BioGRID) [PMID 34079125]; ERLIN1 (IntAct/BioGRID) [PMID 26496610]; ERLIN2 (IntAct/BioGRID) [PMID 26496610]; ERRFI1 (DIP) [PMID 18776048]; ESYT1 (BioGRID) [PMID 29360040, 34432599]; ESYT2 (BioGRID) [PMID 34432599]; EXD2 (BioGRID) [PMID 34432599]; EZH2 (BioGRID) [PMID 36517590]; FADS2 (BioGRID) [PMID 34432599]; FAF2 (IntAct/BioGRID) [PMID 22119785, 34432599]; FAM135A (BioGRID) [PMID 34432599]; FAM171A1 (BioGRID) [PMID 34432599]; FAM83B (BioGRID) [PMID 34432599]; FBF1 (IntAct/BioGRID) [PMID 26638075]; FBL (BioGRID) [PMID 34079125].
RAB7A interacts with FBXW11 (BioGRID) [PMID 34432599]; FGFR1 (BioGRID) [PMID 18022941]; FIG4 (BioGRID) [PMID 34432599]; FIS1 (BioGRID) [PMID 32877691]; FKBP15 (BioGRID) [PMID 34432599]; FKBP8 (BioGRID) [PMID 34432599]; FLCN (BioGRID) [PMID 28656962, 34432599]; FLOT1 (IntAct/BioGRID) [PMID 26496610]; FLOT2 (IntAct/BioGRID) [PMID 26496610, 34432599]; FMN2 (BioGRID) [PMID 34432599]; FN1 (IntAct/BioGRID) [PMID 19738201]; FNDC3A (BioGRID) [PMID 34432599]; FNIP1 (BioGRID) [PMID 34432599]; FNIP2 (BioGRID) [PMID 34432599]; FOXC1 (BioGRID) [PMID 34551306]; FURIN (BioGRID) [PMID 34432599]; FUS (BioGRID) [PMID 25192599]; FYCO1 (BioGRID) [PMID 34432599]; GABARAPL1 (IntAct) [PMID 20562859]; GABARAPL2 (IntAct) [PMID 17353931]; GATA4 (BioGRID) [PMID 35182466]; GBF1 (BioGRID) [PMID 34432599]; GCC1 (BioGRID) [PMID 34432599]; GDAP2 (BioGRID) [PMID 35271311]; GDI1 (IntAct/BioGRID) [PMID 26496610, 28514442, 29360040, 33961781, 35271311].
RAB7A interacts with GDI2 (BioGRID) [PMID 26344197, 29360040, 34432599, 35271311]; GGCX (BioGRID) [PMID 34432599]; GJD3 (BioGRID) [PMID 34079125]; GLE1 (BioGRID) [PMID 34432599]; GNB2 (IntAct/BioGRID) [PMID 26496610]; GNG5 (BioGRID) [PMID 31536960]; GOLGA2 (BioGRID) [PMID 34432599]; GOLGA3 (BioGRID) [PMID 34432599]; GOLGA4 (BioGRID) [PMID 34432599]; GOLGA5 (BioGRID) [PMID 34432599]; GOLGB1 (BioGRID) [PMID 34432599]; GOPC (BioGRID) [PMID 34432599]; GORASP2 (BioGRID) [PMID 34432599]; GOSR1 (BioGRID) [PMID 34432599]; GOSR2 (BioGRID) [PMID 34432599]; GPAT3 (BioGRID) [PMID 34432599]; GPAT4 (BioGRID) [PMID 34432599]; GPC1 (BioGRID) [PMID 27576135]; GPD2 (BioGRID) [PMID 34432599]; GPHN (BioGRID) [PMID 34432599]; GPR89A (BioGRID) [PMID 34432599]; GPR89B (BioGRID) [PMID 34432599]; GPRC5A (IntAct/BioGRID) [PMID 26496610]; GPRIN1 (BioGRID) [PMID 34432599]; GRAMD1A (BioGRID) [PMID 34432599].
RAB7A interacts with GRIPAP1 (BioGRID) [PMID 34432599]; GRK6 (IntAct/BioGRID) [PMID 32707033]; GTSE1 (IntAct/BioGRID) [PMID 26496610]; HADHA (BioGRID) [PMID 31536960]; HADHB (BioGRID) [PMID 31536960]; HDLBP (BioGRID) [PMID 36244648]; HEATR5B (BioGRID) [PMID 34432599]; HGS (IntAct) [PMID 16962593]; HLA-B (IntAct) [PMID 17353931]; HLA-C (BioGRID) [PMID 34432599]; HMGCL (BioGRID) [PMID 31536960]; HMOX2 (BioGRID) [PMID 34432599]; HNF4A (BIND) [PMID 14988562]; HNRNPA3 (BioGRID) [PMID 26344197]; HNRNPK (BioGRID) [PMID 22939629, 26344197]; HNRNPL (BioGRID) [PMID 28611215]; HPS3 (BioGRID) [PMID 34432599]; HRAS (BioGRID) [PMID 30639242]; HS1BP3 (BioGRID) [PMID 34432599]; HSD17B11 (BioGRID) [PMID 34079125]; HSD3B7 (BioGRID) [PMID 34079125]; HSP90B1 (BioGRID) [PMID 26344197]; HSPA1A (BioGRID) [PMID 32687490]; HSPA1B (BioGRID) [PMID 32687490]; HSPA2 (BioGRID) [PMID 31536960].
RAB7A interacts with HSPA5 (BioGRID) [PMID 22939629, 31536960]; HSPA7 (BioGRID) [PMID 32687490]; HSPA8 (BioGRID) [PMID 31536960, 32687490]; HSPA9 (BioGRID) [PMID 26344197, 31536960]; HTRA4 (IntAct/BioGRID) [PMID 31470122]; ICAM1 (BioGRID) [PMID 31536960]; ID3 (IntAct) [PMID 32814053]; IFITM1 (BioGRID) [PMID 34709727]; IFITM3 (BioGRID) [PMID 34709727]; IGF2R (BioGRID) [PMID 34432599]; IGH (BioGRID) [PMID 29360040]; IKBKE (IntAct) [PMID 17353931]; IMMT (IntAct/BioGRID) [PMID 26496610, 34432599]; INF2 (BioGRID) [PMID 34432599]; IST1 (IntAct/BioGRID) [PMID 26496610]; ITCH (BioGRID) [PMID 34432599]; ITGA5 (BioGRID) [PMID 34432599]; ITGA6 (BioGRID) [PMID 34432599]; ITGAV (BioGRID) [PMID 34432599]; ITGB1 (BioGRID) [PMID 34432599]; ITPR1 (BioGRID) [PMID 34432599]; ITPR2 (BioGRID) [PMID 34432599]; ITPR3 (BioGRID) [PMID 34432599]; ITPRID2 (IntAct/BioGRID) [PMID 26496610]; JAM3 (BioGRID) [PMID 34432599].
RAB7A interacts with JPH1 (BioGRID) [PMID 34432599]; JUP (IntAct/BioGRID) [PMID 26496610, 34432599]; KCNN4 (BioGRID) [PMID 20720181]; KCTD12 (BioGRID) [PMID 28869606]; KDELR1 (BioGRID) [PMID 34432599]; KIAA0319L (BioGRID) [PMID 34432599]; KIDINS220 (IntAct/BioGRID) [PMID 26496610, 34432599]; KIF14 (BioGRID) [PMID 31586073]; KIF16B (BioGRID) [PMID 34432599]; KIF1A (BioGRID) [PMID 34432599]; KLF16 (IntAct/BioGRID) [PMID 35140242]; KPNA5 (IntAct/BioGRID) [PMID 25158218, 34432599]; KRAS (BioGRID) [PMID 34079125]; KRT15 (BioGRID) [PMID 29360040]; KRTAP10-3 (BioGRID) [PMID 25416956]; KRTAP10-9 (BioGRID) [PMID 25416956]; KTN1 (IntAct/BioGRID) [PMID 26496610, 34432599]; KXD1 (BioGRID) [PMID 34432599]; LAMP1 (BioGRID) [PMID 34079125, 35271311]; LAMP2 (BioGRID) [PMID 34079125]; LAMP3 (BioGRID) [PMID 34079125]; LAMTOR1 (BioGRID) [PMID 34079125, 34432599, 35271311]; LAMTOR2 (BioGRID) [PMID 34432599, 35271311]; LAMTOR3 (BioGRID) [PMID 34432599, 35271311]; LAMTOR4 (BioGRID) [PMID 34432599].
RAB7A interacts with LAP3 (IntAct/BioGRID) [PMID 26496610]; LBR (BioGRID) [PMID 34432599]; LEMD3 (BioGRID) [PMID 34432599]; LETM1 (BioGRID) [PMID 31536960]; LGALS3 (BioGRID) [PMID 24619419]; LGALS8 (BioGRID) [PMID 34225486]; LGALS9 (BioGRID) [PMID 31995728]; LMAN1 (BioGRID) [PMID 34079125, 34432599]; LMNA (BioGRID) [PMID 34079125]; LNPEP (BioGRID) [PMID 34432599]; LNPK (BioGRID) [PMID 34079125, 34432599]; LPCAT3 (BioGRID) [PMID 34432599]; LRBA (BioGRID) [PMID 34432599]; LRCH3 (BioGRID) [PMID 34432599]; LRCH4 (BioGRID) [PMID 34432599]; LRIG1 (BioGRID) [PMID 34432599]; LRIG2 (BioGRID) [PMID 34432599]; LRIG3 (BioGRID) [PMID 34432599]; LRP2 (BioGRID) [PMID 34432599]; LRP8 (BioGRID) [PMID 34432599]; LRPPRC (IntAct/BioGRID) [PMID 26496610]; LRRC59 (BioGRID) [PMID 34079125]; LRRK2 (IntAct/BioGRID) [PMID 26355680, 31046837]; LYST (BioGRID) [PMID 34432599]; MACO1 (BioGRID) [PMID 34432599].
RAB7A interacts with MAD2L1 (BioGRID) [PMID 34432599]; MADD (BioGRID) [PMID 34432599]; MAP1LC3A (BioGRID) [PMID 22496373]; MAP1LC3B (BioGRID) [PMID 33545068]; MAP2K1 (BioGRID) [PMID 27684187]; MAP2K7 (IntAct/BioGRID) [PMID 32707033]; MAP3K7 (IntAct/BioGRID) [PMID 32707033]; MAPT (IntAct) [PMID 26269332, 35063084]; MARCKS (BioGRID) [PMID 34079125]; MARVELD2 (BioGRID) [PMID 34432599]; MAVS (BioGRID) [PMID 34432599]; MBOAT7 (IntAct/BioGRID) [PMID 26496610, 34432599]; MCAM (BioGRID) [PMID 34432599]; MCC (IntAct) [PMID 17353931]; MCU (IntAct/BioGRID) [PMID 26496610]; MECR (BioGRID) [PMID 26344197]; MEGF8 (BioGRID) [PMID 34432599]; MFF (BioGRID) [PMID 34432599]; MGST1 (BioGRID) [PMID 31536960]; MIGA1 (BioGRID) [PMID 34432599]; MIOS (BioGRID) [PMID 34432599]; MLEC (IntAct/BioGRID) [PMID 26496610]; MON1A (BioGRID) [PMID 29360040, 34432599]; MON1B (IntAct/BioGRID) [PMID 29360040, 33144569]; MON2 (BioGRID) [PMID 34432599].
RAB7A interacts with MOSPD2 (BioGRID) [PMID 34432599]; MPG (IntAct) [PMID 17353931]; MSI2 (BioGRID) [PMID 26344197]; MSRB2 (BioGRID) [PMID 31536960]; MTCH1 (BioGRID) [PMID 32877691]; MTCH2 (BioGRID) [PMID 32877691]; MTDH (BioGRID) [PMID 34432599]; MTFR1 (BioGRID) [PMID 34432599]; MTSS1 (BioGRID) [PMID 28264927]; MUC13 (IntAct/BioGRID) [PMID 26496610]; MXRA7 (BioGRID) [PMID 34432599]; MYC (BioGRID) [PMID 29467282, 36424410]; MYOF (IntAct/BioGRID) [PMID 26496610]; NBAS (BioGRID) [PMID 34432599]; NBEA (BioGRID) [PMID 34432599]; NBR1 (BioGRID) [PMID 33545068]; NDC1 (BioGRID) [PMID 34432599]; NDUFA3 (BioGRID) [PMID 31536960]; NDUFA7 (IntAct/BioGRID) [PMID 26496610]; NDUFA8 (IntAct/BioGRID) [PMID 26496610, 31536960]; NDUFB4 (IntAct/BioGRID) [PMID 26496610]; NDUFB7 (IntAct/BioGRID) [PMID 26496610]; NDUFB8 (IntAct/BioGRID) [PMID 26496610]; NDUFS1 (IntAct/BioGRID) [PMID 26496610]; NDUFS6 (IntAct/BioGRID) [PMID 26496610].